GO term: four-way junction helicase activity
Species: Xenopus tropicalis
Database: Gene Ontology annotations
Description: Unwinding a DNA helix of DNA containing four-way junctions, including Holliday junctions, driven by ATP hydrolysis.
Identifier: GO:0009378
Synonyms: ATP-dependent four-way junction DNA helicase activity; ATP-dependent four-way junction helicase activity
Parent terms: is a DNA helicase activity
Aspect: molecular function
Evidence codes: IBA biological aspect of ancestor

Genes annotated directly: enables, IBA (6):
- blm (Bloom syndrome RecQ like helicase)
- fancm (FA complementation group M)
- recql (RecQ like helicase)
- recql4 (RecQ helicase-like 4)
- recql5 (RecQ helicase-like 5)
- wrn (Werner syndrome, RecQ helicase-like)
